Relations of Homo sapiens HMGCS2 in curated interaction databases, through Pathway Commons

HMGCS2 interacts with APP (BioGRID) [PMID 21832049]; CUL4A (BioGRID) [PMID 32235678]; FBXO7 (BioGRID) [PMID 27503909]; HSD17B10 (BioGRID) [PMID 22496890]; MYH9 (IntAct/BioGRID) [PMID 30021884]; NFATC1 (IntAct/BioGRID) [PMID 28514442, 33961781]; PDE4DIP (IntAct/BioGRID) [PMID 28514442, 33961781]; SMAD4 (BioGRID) [PMID 31932471]; SSR3 (BioGRID) [PMID 33961781]; TEX101 (IntAct/BioGRID) [PMID 30097533]; TRIM63 (IntAct) [PMID 31391242]; YWHAQ (BioGRID) [PMID 20618440]; YWHAZ (IntAct) [PMID 20618440].